Organism: Homo sapiens
Source: DGIdb

Targets (4):
- GRIA1 (glutamate ionotropic receptor AMPA type subunit 1): TdgClinicalTrial
- GRIA2 (glutamate ionotropic receptor AMPA type subunit 2): TdgClinicalTrial
- GRIA3 (glutamate ionotropic receptor AMPA type subunit 3): TdgClinicalTrial
- GRIA4 (glutamate ionotropic receptor AMPA type subunit 4): TdgClinicalTrial

Compound: CX-717
